microRNA set: Galactose metabolism
Species: Homo sapiens
Database: miEAA, miRPathDB KEGG mature

microRNAs (1):
- hsa-miR-125a-5p
